Compound: ACSS2 inhibitor
Species: Homo sapiens
Database: Probes & Drugs

Targets (8):
- KMT2A (lysine methyltransferase 2A): biochemical pActivity 4.55
- KDM4E (lysine demethylase 4E): biochemical pActivity 4.5
- FBXO3 (F-box protein 3): biochemical pActivity 6.25
- FFP: biochemical pActivity 4.25
- ALDH1A1 (aldehyde dehydrogenase 1 family member A1): biochemical pActivity 4.5
- MEN1 (menin 1): biochemical pActivity 4.55
- LMNA (lamin A/C): biochemical pActivity 4.6
- MAPT (microtubule associated protein tau): biochemical pActivity 4.8
